Hmgn2 (high mobility group nucleosomal binding domain 2)
Mus musculus, TransmiR v3, ChIP-seq

Level 1: binding at a predicted promoter (2):
mmu-mir-101c, mmu-mir-6236
